CGGBP1 (CGG triplet repeat binding protein 1)
Homo sapiens, ChEA3 tissue library, retina

Content: genes co-expressed with the factor in samples of this tissue

Co-expressed genes (300):
PNISR, TIA1, SPIN1, SLC25A36, SF3B1, CNOT6, TRMT13, TTC14, EIF4G2, HNRNPDL, UBXN7, MAP3K7, CLK1, ZNF84, RAD21, SRSF11, HNRNPK, CCDC14, RBPJ, OGA, CREBZF, CCDC39, HNRNPA3, HECTD2, NSD3,
C2CD5, ZC2HC1A, ZNF117, GPM6A, HNRNPH1, ZBTB26, GTF2IP4, ZNF300, NREP, FAM76B, DMTF1, MARCKS, ANAPC4, KMT5B, MTERF2, UBE2D1, ANKRD49, SOX4, EIF4A2, CXXC4, SENP7, LZTFL1, DCTN4, C9orf72, H3-3A,
ARGLU1, ING3, CCNT2, YTHDC1, BEND7, NR2C1, TIAL1, HNRNPA2B1, SLC25A27, SFPQ, U2SURP, ZNF664, ZRANB2, KIAA0408, GTF2I, PHF10, DPY19L2, CREB1, BCLAF1, LUC7L3, CCDC34, VASH2, EPC2, TRA2A, GTF2IP1,
TARDBP, SUPT20H, UHRF2, EFCAB7, ZFP62, SOX2, WDR48, SIRT1, EPM2AIP1, ZNF22, SESTD1, ZDHHC17, NAA16, STON1, FNBP1L, KLF12, ZBED5, ZC3H11A, WDR19, ZMAT1, C14orf39, PTMA, RP11-266L9.6, DDX17, MAPK8,
RCOR3, SCML2P2, SREK1, PRP4K, HMGB1, NKTR, MYEF2, PRPF39, IFT80, ZNF251, PPWD1, NCAM1, RNF38, MATR3, KIDINS220, SRSF10, PCDHB15, DYNC1I2, SMARCAD1, HP1BP3, FAM13B, SNAPC3, MED4, NWD2, BHLHE22,
LRRCC1, TOP2B, RNPC3, DACH1, USPL1, MED23, FNBP4, ZMYND11, ZIC3, NFYB, LGR4, RBM25, MBTD1, PTPRZ1, GOLGA6L9, CCNG2, TSTD2, PGAP1, CCNI, MARCHF6, CSRNP2, RBM5, PAN3, RSRC2, SORCS1,
CELF2, SRSF5, IKZF5, TMEM218, PCGF3, ZSCAN26, TCAF1, TMTC2, CCP110, PURG, TNKS, RP11-242D8.2, MAB21L1, FUBP1, HNRNPH3, CCDC82, RBM17, UBXN4, SCN3A, SAMTOR, TRIM24, RBM6, CCDC112, PTPRD, PRKAR2B,
RBM8A, CASD1, ZIC5, ZNF781, PAX6, ZSCAN9, ZNF711, HNRNPR, ANKRD10, SNRPGP10, SMARCA5, EFNB2, POU3F2, PAXBP1, BCHE, MYB, MOB3B, CCDC88A, KLHL7, PHC1, MICU2, AIF1L, LRRTM2, COMMD3, HNRNPU,
ZNF189, CNOT8, PUM2, KLRA1P, SPIN3, BTAF1, ZNF662, NHLRC3, CEP290, PCDH19, RP4-635E18.9, CIBAR1, CDK19, SH3YL1, CLDND1, MSL2, RP11-835E18.4, ZNF655, RNF146, ERV3-1, MEX3A, BMI1, AADAT, PPIEL, PKIA,
SMIM17, ASCL1, LRRN3, SUDS3, ANKRA2, ARHGAP21, GRIA2, AC069257.6, UBXN2B, FBXO11, TMTC4, ZFP37, TRIM71, C8orf44, TFDP2, ZNF550, SPAST, LSM11, PBRM1, AASDHPPT, WASF1, NFYA, RP11-480N24.4, PRPF38B, NUCKS1,
HMGN1, HNRNPD, RP4-665N4.4, BNIP3P9, ZNF248, LHX9, RPL22, AHSA2P, CYP4F25P, RAB28P5, RBBP4, SH3GLB1, ZNF738, UBA5, WSB1, MEAF6, RP11-141C7.3, SULT1C4, STMN1, RIMKLB, ARK2C, HNRNPA1L2, EXOC1, CBX3, SRSF3,
CYP2C8, MBD4, ARHGEF26, DCAF12, ZNF318, DNALI1, MASP2, DHX9, NES, TEX21P, PHTF1, SCARB2, RP11-213G2.5, MAGOH2P, TIPRL, CBLB, ZIC2, GOPC, SRSF6, CDKN2AIP, GABPB1, CCT6A3P, ZNF322, OSGEPL1, KDM3A
